Organism: Homo sapiens
Source: Enrichr library Rummagene transcription factors
Set type: gene sets mined from supplementary tables of open-access papers
Resource: https://rummagene.com/

Genes (39):
ABHD16B, APCDD1, BIVM, CASTOR1, CAV1, CCDC28B, CD82, CELF2, CLIC6, CTSK, EYA1, GBP1, GBP2, GBP3, GJC2, HRCT1, IRAK1BP1, MAPK11, MARK1, MORN2, NLGN3, ODAD2, OPRL1, PLEKHA4, PNPLA7,
PPIL1, PRKCD, RAG1, SAPCD2, SH3YL1, SLC16A5, SNCA, SNUPN, SPON1, TICRR, TMUB1, ZBTB7B, ZNF182, ZNF827

Gene set: PMC7339813-Supplementary Data2.docx-59-ZBTB46 ZBTB46
Study: PMC7339813
